dimethylallyltranstransferase activity (GO:0004161)
Homo sapiens, miEAA, GO Annotations indirect mature

microRNAs (2):
- hsa-let-7e-5p
- hsa-miR-30c-2-3p
